# PMC8256865-supp Gr.268490.120 Supplemental Data S1.xlsx-RUNX1 GRN edges-Unnamed 1 RUNX1

Organism: Homo sapiens
Source: Enrichr library Rummagene transcription factors
Set type: gene sets mined from supplementary tables of open-access papers
Resource: https://rummagene.com/

Genes (148):
ADNP, ARID5B, ATF2, ATF3, ATF5, BACH1, BACH2, BCL6, BHLHE40, BHLHE41, BMAL1, BMI1, BPTF, CBFB, CEBPA, CEBPB, CEBPG, CNBP, COMMD3-BMI1, CREB1, CTCF, E2F1, E2F3, E2F4, E2F6,
EGR1, EGR3, ELF1, ELF2, ELF4, ERF, ETS1, ETS2, FLI1, FOSL2, FOXO1, FOXO3, FOXP1, GABPA, GATA3, GATA4, GFI1, GTF2A1, HBP1, HDAC2, HEY1, HEY2, HIC1, HIVEP1, HIVEP2,
HMGA2, HMGB2, HMGB3, HNRNPK, HOXA10, HSF2, ID1, IKZF1, IKZF2, IRF7, IRX3, IRX5, JUN, JUND, KLF9, KMT2A, LEF1, LMO2, MAFB, MAZ, MEF2C, MEIS1, MLLT3, MNT, MXD3,
MXI1, MYB, MYBL2, MYOD1, MYOG, MZF1, NCOR2, NFATC1, NFATC2, NFATC3, NFE2, NFE2L1, NFKB1, NFKB2, NFKBIA, NFYA, NFYB, NKX3-1, NOTCH1, NR1H3, NR3C1, NR4A1, NRAS, NRF1, PARP1,
PAX6, RBPJ, REL, RREB1, RUNX1, RUNX2, RUNX3, RXRA, SKIL, SMAD3, SMAD4, SMAD5, SMAD7, SMARCA4, SMARCA5, SNAI1, SNAI3, SOX5, SP1, SP3, SPI1, SPIB, SREBF1, SRF, STAT1,
STAT2, STAT4, STAT5A, STAT5B, STAT6, TCF12, TCF3, TCF4, TCF7, TCF7L2, TCFL5, TEAD1, TFAP2A, TP53BP1, UBTF, UHRF1, USF1, VDR, WT1, YY1, ZBTB18, ZBTB6, ZIC2

Study: PMC8256865
